# Asymptomatic bacteriuria

Organism: Homo sapiens
Source: Enrichr library DisGeNET
Set type: genes associated with a disease
Resource: https://www.disgenet.org

Genes (9):
SIGIRR TLR4 TLR2 AMBP CCL2 IRF3 CXCR1 CXCL8 TIRAP
